Organism: Rattus norvegicus
Source: Gene Ontology annotations
Aspect: molecular function
Evidence codes: IEA electronic annotation; ISO sequence orthology

Genes annotated directly (2):
- Dnaja3 (DnaJ heat shock protein family (Hsp40) member A3): enables, ISO
- Map3k13: enables, IEA; ISO

GO term: IkappaB kinase complex binding
Binding to a IkappaB kinase complex.
Identifier: GO:0106137
Parent terms: is a protein-containing complex binding
